microRNA set: sterol O-acyltransferase activity (GO:0004772)
Species: Mus musculus
Database: miEAA, GO Annotations indirect mature

microRNAs (13):
- mmu-miR-340-5p
- mmu-miR-149-5p
- mmu-miR-329-3p
- mmu-miR-24-3p
- mmu-miR-9-5p
- mmu-miR-1195
- mmu-miR-804
- mmu-miR-706
- mmu-miR-3089-5p
- mmu-miR-7b-5p
- mmu-miR-665-3p
- mmu-miR-362-3p
- mmu-miR-340-3p
